Therapeutic Target Database, successful target

Drugs by highest clinical status
Approved: Varenicline (modulator); Metocurine Iodide (modulator)
Phase 2: AZD-1446 (modulator); TC-6499-12 (modulator); Sofinicline (modulator); CP-601927 (modulator)
Phase 1: TC-2216 (modulator); SUVN 911
Discontinued in Phase 3: Dianicline (modulator)
Discontinued in Phase 2: TC-2696 (modulator); Ispronicline (modulator); ABT-089 (modulator)
Preclinical: A-366833 (modulator)
Terminated: SIB-1508Y (modulator)

Function: After binding acetylcholine, the AChR responds by an extensive change in conformation that affects all subunits and leads to opening of an ion-conducting channel across the plasma membrane permeable to sodiun ions.
Class: Neurotransmitter receptor
Synonyms: CHRN; nAChR
Gene: CHRNA4-CHRNB2
Target: Neuronal acetylcholine receptor alpha-4/beta-2 (CHRNA4/B2)
